# SMD3

Organism: Saccharomyces cerevisiae
Source: YeastEnrichr library PPI Hubs BioGRID 2018
Set type: interaction partners of the named gene

Genes (62):
- ARG5
- BRR2 (ATP-dependent RNA helicase BRR2)
- CBC2 (nuclear cap-binding protein subunit CBC2)
- CCR4 (CCR4-NOT core exoribonuclease subunit CCR4)
- CDC12 (septin CDC12)
- CEF1 (Cef1p)
- CLF1 (Clf1p)
- CNA1 (calcineurin catalytic subunit A)
- CUS1 (U2 snRNP complex subunit CUS1)
- CWC2 (active spliceosome conformation promoter CWC2)
- CWC21 (U2-type spliceosomal complex subunit CWC21)
- EST1 (Est1p)
- LEA1 (U2 snRNP complex subunit LEA1)
- LSM4 (U6 snRNA complex subunit LSM4)
- LSM6 (U4/U6-U5 snRNP complex subunit LSM6)
- LSM8 (U4/U6-U5 snRNP complex subunit LSM8)
- LUC7 (Luc7p)
- MPT5 (Mpt5p)
- MSL5 (mRNA splicing protein MSL5)
- MTD1 (methylenetetrahydrofolate dehydrogenase (NAD(+)))
- MUD1 (Mud1p)
- NAB2 (mRNA-binding protein NAB2)
- NAM8 (Nam8p)
- PRP11 (spliceosome assembly protein PRP11)
- PRP19 (E3 ubiquitin-protein ligase PRP19)
- PRP3 (U4/U6-U5 snRNP complex subunit PRP3)
- PRP31 (U4/U6-U5 snRNP complex subunit PRP31)
- PRP39 (Prp39p)
- PRP40 (snoRNA-splicing protein PRP40)
- PRP43 (DEAH-box ATP-dependent RNA helicase PRP43)
- PRP6 (U4/U6-U5 snRNP complex subunit PRP6)
- PRP8 (U4/U6-U5 snRNP complex subunit PRP8)
- PRP9 (SF3a splicing factor complex subunit PRP9)
- PUB1 (Pub1p)
- RAD16 (DNA repair protein RAD16)
- REV7 (Rev7p)
- RPL38 (60S ribosomal protein eL38 RPL38)
- RSE1 (U2 snRNP complex subunit RSE1)
- SEN1 (DNA/RNA helicase SEN1)
- SMB1 (mRNA splicing protein SMB1)
- SMD1 (mRNA splicing protein SMD1)
- SMD2 (mRNA splicing protein SMD2)
- SME1 (mRNA splicing protein SME1)
- SMX2 (mRNA splicing protein SMX2)
- SMX3 (mRNA splicing protein SMX3)
- SNT309 (Snt309p)
- SNU114 (U5 snRNP GTPase SNU114)
- SNU56 (Snu56p)
- SNU66 (U4/U6-U5 snRNP complex subunit SNU66)
- SNU71 (Snu71p)
- SPA2 (Spa2p)
- SPP382 (mRNA splicing protein SPP382)
- SRO9 (Sro9p)
- SSB2 (Hsp70 family ATPase SSB2)
- STB5 (Stb5p)
- STO1 (Sto1p)
- SYF1 (mRNA splicing protein SYF1)
- TLC1 (ncRNA)
- VBA1 (Vba1p)
- YHC1 (Yhc1p)
- YJU2 (mRNA splicing protein YJU2)
- YOR097C (uncharacterized protein)
